Organism: Homo sapiens
Source: Human Phenotype Ontology gene annotations

Genes with this phenotype in their diseases (4):
- CFI (complement factor I): complement factor I deficiency (OMIM:610984)
- FOXN1 (forkhead box N1): T-cell immunodeficiency with thymic aplasia (ORPHA:83471, occasional)
- IRAK4 (interleukin 1 receptor associated kinase 4): Transient predisposition to invasive pyogenic bacterial infection (ORPHA:70592, very frequent)
- MYD88 (MYD88 innate immune signal transduction adaptor): Transient predisposition to invasive pyogenic bacterial infection (ORPHA:70592, very frequent)

Phenotype: Recurrent streptococcus pneumoniae infections
Increased susceptibility to streptococcus pneumoniae infections as manifested by a history of recurrent infections by streptococcus pneumoniae.
Identifier: HP:0005366
Parent terms: is a Recurrent respiratory infections; is a Recurrent streptococcal infections
